Transcription factor: TBX10 (T-box transcription factor 10)
Species: Homo sapiens
Database: ChEA3, GTEx co-expression library
Content: the 300 genes whose expression follows the factor's most closely across GTEx samples

Co-expressed genes (300):
GUCA2A TMIGD1 TUBAL3 CDHR5 SLC51B AOC1 MUC2 MYO1A TMEM253 VIL1 MISP ANKRD40CL CHST5 MYO7B GUCY2C MEP1A ENTPD8 PLS1 APOBEC1 BAIAP2L2 CLRN3 HNF4G EPS8L3 FABP2 ATOH1
CDHR2 MUC3A ACSL5 BTNL3 AMN LINC02000 HHLA2 ANKS4B CDKN2B-AS1 SLC39A4 NHERF4 SLC6A19 MARVELD3 UGT2A3 SMIM31 C3orf85 CES2 B3GALT5 ZG16 GUCA2B CDH17 MUC13 PHGR1 LRRC19 ISX
MOGAT3 ALPI SLC13A2 SLC17A8 MEP1B SLC7A9 CPO SLC10A2 DQX1 USH1C LINC02313 LINC00974 HKDC1 MS4A10 CLCA1 DGAT1 EPCAM MUC17 NAALADL1 C11orf86 SLC5A1 GPA33 MALRD1 SLC15A1 ANPEP
MS4A8 PPP1R14D TDP2 HEPACAM2 TM6SF2 TREH REG4 SI GPR35 SLC5A9 AGR3 BCL2L15 SPINK4 PTPRH CDX1 KRT20 ANXA13 XPNPEP2 MROH3P SLC23A1 CEACAM18 UGT1A10 ENPEP LRRC75A PRR15
PLCB3 APOA4 MYRFL SMIM24 RBP2 URAD SLC13A1 ERICH4 ACE2 TINAG CLDN3 TM4SF20 BTNL8 MGAT4B TSPAN8 ZZEF1 ADGRG7 DPEP1 CDX2 PYY PDE9A FAM151A CLDN7 GLOD5 LINC01648
EFNA2 TMEM45B SACK1E CLDN15 SLC37A1 IHH CASP16P MOGAT2 ADTRP GNA11 HNF4A SLC67A1 ST14 MTTP LGALS4 SLC44A4 HSD11B2 CALML4 UGT2B17 PRELID2 TPSG1 PHLPP2 PAX4 P2RY4 SLC28A2
GBA3 TJP3 SULT1A2 PCK2 TMEM37 LINC02441 DEFA6 SLC3A1 SCIN GCNT3 FABP6 KCNJ13 KRT8 BEST4 PEPD RXFP4 RETNLB LINC01843 SMPD3 ST6GALNAC1 CGN CASP6 HOXB9 ACE HTR3E
TMEM236 LRRC31 DDC BEST2 SEMA4G SLC67A1-AS B3GNT6 MTMR11 SLC23A3 VILL NR1I2 LINC00479 TSPAN1 COXFA4L3 OAT GSDMB SLC52A1 C1QTNF12 CORO2A CASP7 FABP1 PRORY ARHGEF16 HECTD3 PLAAT2
SLC1A1 TRIM15 ATP1A1 BPNT1 CES3 SLC35A3 HTR4 FOXH1 DSG2 CYP4F12 TMEM139 HEPH SLC46A3 HSD17B2 TRIM31 CAPN5 TMC5 DEFA5 MGAM SMIM22 FADS6 PLEKHG6 NLRP6 TMEM54 CDC42EP5
PLA2G10 HSD17B11 REP15 ANO9 TRPM5 FXYD3 SMPDL3A SLC26A3 VDR ARR3 ENTPD5 ETHE1 TNFRSF11A BCO1 SLC17A4 SLC6A20 CA7 MUC12 KCNA6 RBMY2EP PRSS8 PIGR KRT19 AKR1C3 STYK1
PEX26 ALDOB TMC4 ABO LGALS3 ITLN2 KLC4 CHP2 VSIG10 SLC35G1 SLC51A NAAA PIGZ CD2AP SULT1C3 OTOP2 DGKQ LINC01133 TMEM106C ACY3 GSKIP FUCA1 PRAP1 TRPM4 SLC35D2
SATB2 PLEKHJ1 DOLPP1 LINC01842 EPHB2 C1orf115 SULT1B1 CAPN13 DENND1B MVP SLC5A12 ABHD3 SLC26A2 INAVA PLB1 CARD10 NXPE2 TMEM171 GSTM4 TMEM150B R3HDML SDCBP2 ALDH18A1 OMP GBA2
